regulation of apoptotic process
Xenopus tropicalis, Gene Ontology annotations

Any process that modulates the occurrence or rate of cell death by apoptotic process.

Identifier: GO:0042981
Parent terms: is a regulation of programmed cell death
Regulates: regulates apoptotic process
Child terms with annotated genes: positive regulation of apoptotic process (80); negative regulation of apoptotic process (125); regulation of neuron apoptotic process (33); regulation of epithelial cell apoptotic process (1); regulation of leukocyte apoptotic process (2); regulation of anoikis (1); regulation of apoptotic signaling pathway (48)
Aspect: biological process
Evidence codes: IBA biological aspect of ancestor; IEA electronic annotation; ISS sequence or structural similarity

Genes annotated directly (1):
- pou2f1 (POU class 2 homeobox 1): acts upstream of or within, ISS

Genes annotated directly: acts upstream of or within, IEA (82):
agtr2, apaf1, atf4, atf5, atf5.2, atg7, atm, bak1, bax, bcl10, bcl2, bcl2l1, bcl2l10, bcl2l12, bcl2l13, bcl2l14, bcl2l2, bcl6, bid, birc2, bok, caap1, card11, card14, card19,
card8, card9, casp1, casp10, casp2, casp8, casp9, cd44, cflar, cradd, dedd, dedd2, dlg5, fadd, hnrnpk, LOC100487218, LOC100490339, LOC100490663, LOC100490836, LOC100491511, LOC100492519, LOC100496865, LOC100497775, LOC101732196, LOC101733194,
LOC105946425, LOC105948557, LOC108644487, LOC116407562, LOC116407776, lrp6, mcl1, mt-nd6, nlrc3, nlrc4, nlrp3l, nod1, notch3, pea15, ppp1r13b, ppp1r13l, pycard, ripk2, sphk1, sphk2, stat1, stat4, tnfaip8, tnfaip8l2, tnfaip8l3,
tp53bp2, traf1, traf2, traf3, traf4, traf5, traf6

Genes annotated directly: involved in, IBA (24):
agt anp32a anp32b anp32c anp32e clu cupin1 cupin1.2 daxx fbxo10 fbxo11 hip1 hip1r jak2 LOC101735032 LOC116406436 LOC116410989 madd naip tp53 tp63 tp73 usp36 usp42

Further genes annotated to more specific terms (177):
mdm2, ptma, LOC116410220, cyld, tsc22d1, foxb1, erbb3, tnfsf15, tnf, lats1, tnfsf11, tnfsf10l, bdnf, stk17a, mdm4, mien1, axl, tmbim1, sh3rf1, wfs1, tfap2b, angpt1, dusp6, melk, LOC100485206,
api5, LOC101732252, egln2, lgals3, ddias, XB5812047, LOC100496148, lamtor5, eya3, birc7, cryab, lats2, grina, glo1, rps3, LOC100489307, hspb1, hspb2, dapk2, hgf, nck2, vstm2l, fbxw7, aifm2, ier3,
tnfsf10, cops5, rbm5, naa35, eya2, faim, naip.3, sh3rf2, clcf1, gsk3a, uri1, casp3.2, ptk2b, faslg, ndnf, aurkb, ltb, ing5, wt1, eya1, tnfsf14, hypk, bmf, capn3, zbp1,
src, kif14, pdpk1, fas, phlda1, htra2, flcn, egln1, rnf34, tmbim6, foxo1, dstyk, LOC116406955, rilpl1, agap2, birc5l, nme5, sh3rf3, phlda2, fzd7, dapk1, ngf, ppip5k1, naip.2, mapk8,
lta, egln3, triap1, tnfrsf10b, hax1, bnip3l, gsk3b, dapk3, tfap2a, nck1, pcsk9, cd40lg, bad, crlf1, mapk7, ing4, arhgap10, ciapin1, birc5, erbb2, egfr, gclc, abl1, stk3, pim3,
dffa, cntf, pawr, hyou1, hspb6, ptrh2, xbp1, chd8, casp3, tent5b, casp6, faim2, hes4, cryaa, htra4, arel1, fkbp8, ankib1, htra1, tnfrsf12a, mtdh, tfpt, kif14l, tpd52l1, sav1,
birc6, diablo, rffl, casp7, eya4, ntf4, LOC100492768, cln3, pim1, gas6, syvn1, xiap, map3k10, slc35f6, tgm2, phip, igf1, retreg1, styxl1, tsc22d3, bnip3, mpv17l, ube2z, sigmar1, plekhn1,
erbb4, herpud1
